Organism: Homo sapiens
Source: Probes & Drugs

Targets (4):
- CYP2C9 (cytochrome P450 family 2 subfamily C member 9): biochemical pActivity 4.92
- CYP2C19 (cytochrome P450 family 2 subfamily C member 19): biochemical pActivity 4.72
- CYP3A4 (cytochrome P450 family 3 subfamily A member 4): biochemical pActivity 4.64; cellular pActivity 4.64
- CYP17A1 (cytochrome P450 family 17 subfamily A member 1): biochemical pActivity 6.66

Compound: Seviteronel R enantiomer
